Set: CD2BP2-DT
Species: Homo sapiens
Database: Enrichr library lncHUB lncRNA Co-Expression
Set type: genes whose expression correlates most with the named gene across public RNA-seq samples
Resource: https://amp.pharm.mssm.edu/lnchub/

Genes (100):
FBXL9P INO80E CIAO3 CLBA1 ECI1 DALRD3 IFT43 STUB1 CHCHD5 PIGQ INO80B C11orf52 ZNF768 ZNF205 TRPT1 SMIM22 CTF1 CYB561D2 ANTKMT BCKDK RNF181 CFAP119 CCDC159 SLX1B OCEL1
ABHD14B ATRAID G6PC3 KLHDC9 MTX1 NPRL3 SLC5A2 PRR14 PYCR3 MRPL40 CCDC24 TMEM219 CFAP68 NDUFS8 EEF2KMT LCMT1 TMEM223 METTL26 SWSAP1 EIF4EBP3 JMJD8 KRTCAP2 NSMCE1 ALG1 NDUFB10
PAGR1 SHARPIN TEX264 METTL25B RNF40 MRPL24 COG7 NDUFA3 YPEL3 ZNF688 TSTD1 GFER NUBP1 NME3 BOLA2 CLN3 BCL7C ELOB LAMTOR2 INO80B-WBP1 MRPL53 CDIPT MRPS34 RUSF1 SGF29
ABHD14A SLX1A NEK8 ZNF747 NMRAL1 ORAI3 HCFC1R1 ZNHIT2 THOC6 PHKG2 CHMP2A TMEM179B MPG HEXIM2 PPP4C CCDC142 OXLD1 BOLA2B NDUFAF3 DNAJC4 DNAJC30 NPRL2 KAT8 WBP1 TMEM205
